Gene set: transactivators
Species: Homo sapiens
Database: Harmonizome dataset GeneRIF Biological Term Annotations
Set type: biological term
Association: gene-biological term associations from literature-supported statements describing functions of genes
Measurement: association by literature curation

Genes (19):
ALB, B2M, CDKN1A, CEBPB, EGR1, EP300, EZH2, GCLC, HBG1, ICAM1, KISS1, MAFA, NEUROD1, PDX1, PSIP1, PTGES2, PTGS2, TP53, VEGFA
